# Primary motor area, Layer 5

Organism: Mus musculus (genes given as human orthologs)
Source: Harmonizome dataset Allen Brain Atlas Adult Mouse Brain Tissue Gene Expression Profiles
Set type: tissue
Association: gene-tissue associations by differential expression of gene across tissues
Measurement: gene expression by in situ hybridization

High expression (521):
CYFIP2, TCF21, ATP1A1, PPP1R21, PPME1, MDH1, LIN7B, ZFAND1, SHANK2, NT5C, OIP5, RPAP3, NUDT3, VMO1, TUBGCP6, HES5, EID2, SPTAN1, NOL4, MELK, SELENOW, TTLL11, ADAM15, OXSM, TECPR2,
BORCS6, TMEM42, CYRIB, ARPP19, STAP1, TNFRSF18, C6orf163, BCAS2, OPCML, MRPL38, ANGEL1, KRT77, NRN1L, TMEM14A, ATG9A, AP4S1, INPP5D, MAN1C1, SORL1, PAK5, UXS1, GNRHR, CTNNA2, RNF126, DUSP3,
RANBP3, LOC100129520, ZNF471, THNSL1, RAB39B, ACVR1B, FHOD3, STARD8, ELP6, E2F8, AMDHD1, MRPL48, ATXN3, MYO18A, VAPA, C11orf68, RB1, TRAK2, SMTNL1, CHMP7, CADM2, CATSPERZ, ZNF143, ARFGAP2, ZNF260,
GABRA1, CACNG3, VPS50, DMGDH, HKDC1, CAMK2A, RAPGEF1, TM4SF5, TFEC, DR1, TBC1D30, EPOP, CGGBP1, IFITM5, SHISA5, EVC2, IL1RAPL2, MLLT3, RIMBP2, TRUB2, KRT34, CTU1, SPPL2C, KCNB1, ARL16,
C15orf40, RAB6A, H1-3, QTMAN, GIPC1, SLC39A10, GAPVD1, INTS15, POLDIP2, PPP1R37, ZNF668, GAPDH, C2CD4C, LMTK2, TSGA10IP, IMP3, HCFC2, ADRA2C, DCLRE1C, TRIM54, KCNV1, EVC, FGFR1OP2, KIFBP, KCNQ5,
RAD52, PPP4R2, NAPA, CWC27, CBX6, PPP3CA, PRADC1, UNC50, GNL1, SMIM7, KCNH3, CEP57L1, FMR1, NOC4L, RGS13, ABCD2, POLR2G, ITPA, DNASE1L2, CHRM3, ARNT2, PREX1, EGLN1, DKKL1, TNFRSF11A,
ATRX, TPPP, DPP3, PGBDF, EIF3C, DPH1, NRN1, CREG2, SYTL2, PDZRN3, SH3BGRL3, FAM228A, NLGN1, GLT8D2, HPGDS, GINS1, CUX2, ATG4C, TICAM2, ACAP3, DNAJC14, HSPBP1, GBP5, POP5, OVOS2P,
DCAF5, RAD51C, WDR48, PAK1, ACOT9, KATNAL1, SV2B, SELENOK, LRRN4, SRPX, CLDN14, WARS2, BSN, OPN1SW, IL18, GRK6, SEPHS2, PCNP, MTFR1L, LCLAT1, RAB11FIP2, GATAD2B, UBE2G1, DCTN6, TSPAN5,
TGFBR3, MRAS, USP12, ARHGAP20, TMEM151A, ZBTB25, RASEF, TBP, RBM41, MMP17, JDP2, DMAC1, NGRN, RANBP9, UBE2E2, GSG1L, SLC10A1, C2orf69, GOLGA2, CDK1, CD36, STAM, CDC26, NIPA2, DEPDC1B,
LOC101928761, PRSS36, ECD, CDH10, OR10J5, HYKK, H1-6, ALOXE3, TPR, SUSD5, EVI5, CEBPE, SAP30BP, IFT70B, IDO2, NOPCHAP1, MAPK11, LY6E, CLPS, TRIM50, TPGS1, MISP, KLK5, CDC27, IRF2,
PCLO, NAA30, APBA2, TXN2, MBOAT2, SRPK2, VPS13A, IRF2BPL, DPY19L1, TMEM63C, CASC3, MAGI3, KIF3B, ZNF25, UBE2B, TRIM44, ZDHHC24, TG, RNF8, LRRC4C, DGKI, SAE1, IL17RA, RAB17, TMEM45A,
KIAA1549L, ADCY2, DMTN, TREM1, UBE2E1, PSMB10, ARFIP1, ZFAND4, ZNF76, CREBBP, R3HDM4, ZBTB45, UBTD2, GPHB5, CACNB1, CTNND2, PPP1R35, FXYD4, BAG5, CHMP4C, VGLL3, CDC40, SLC10A2, RAPH1, MTERF2,
LAMP5, CELSR2, NUFIP2, TRIM32, SOAT2, SPRED1, CAMTA2, AFAP1L1, BOD1, ZNF416, PROCR, HPS6, RASAL2, PSMD2, R3HDM2, BRMS1, DNAJB5, ZGPAT, MAN1A2, SEC11A, HECW2, SELE, SHISA4, PRKCB, PGM2L1,
RPS6KA3, ZSWIM4, LMBRD2, ZDHHC8, PADI3, SLC30A3, CYB5D1, DLGAP2, SRM, GORAB, CCDC71L, ARL15, LTK, HOXC12, TM9SF3, C17orf67, PPM1L, PPP2R2C, OR7A17, WNT10A, KLF10, ARFGEF3, RNF146, TRAPPC6A, BRINP1,
ADGRL1, SERINC1, ZNF771, EMC4, CORO1B, NANOS1, ADAP1, WBP11, NME6, ARHGAP32, DNM1L, ATP8A1, TRPV2, SNX13, ARFGEF1, CCIN, MBNL2, DNAJA2, WWC1, ZSCAN5B, TMEM215, DACT2, STARD3, FSCN1, MAP3K10,
DIAPH3, FOXC1, TGM4, GPR87, JSRP1, ZSCAN30, DHH, ABHD14A, FBXO34, DPP10, ANKRD34A, WHR1, MLIP, VPS8, PRKAR1B, CSE1L, FOXRED2, PCDHB4, SEL1L, BMP1, SYT8, PCSK2, OLFM2, MYRIP, MMP20,
ITPKA, OR56A3, TNNC1, SCUBE1, HHIPL1, KIAA0319, SLC30A4, URI1, LINGO1, GNL2, PCDHA6, CAMSAP2, CETN1, CYB561, GIT1, MYBPHL, STK38, FAAH, USP31, SEC13, YRDC, TNFAIP6, SMYD5, AQP2, RASSF3,
SLC16A7, SLC17A5, TTC7A, HEG1, OR4C45, NTM, SEC23IP, PEBP1, FPGT, DTX4, SERPINB7, VGF, NCBP2, PRDM15, FAM131B, HGF, DUT, ZBTB37, HACE1, KCNH7, DEFB116, ANKRD53, PYROXD2, MRPS17, FAM151B,
LIPG, DPY30, STAT4, MYO9A, CDK8, FSTL4, DPM1, POP1, FHIP2B, VPS45, FBXO11, ZNF507, HMGCR, SAFB, SPATA31F1, CDH12, SIDT1, BMF, MTERF1, TTC13, SLC9A9, RTBDN, COMMD3, UGT1A6, PEX26,
WEE1, FBXL2, LDLRAD4, UQCC4, NECTIN3, ST6GAL2, COMMD2, FKBP7, DYNC1H1, ROCK1, MRO, PLXND1, ARHGAP30, TTBK1, BRAP, GNB1, TRIAP1, CIT, RPL27, PIK3C2G, TADA1, MAT2B, KPNA3, STEEP1, SLC39A8,
RGS20, RPE, HERC3, IGFBP6, TMEM196, FXYD7, FCHO1, SNUPN, EXTL1, CAPN5, SLC44A3, ZDHHC2, EXD2, PRICKLE1, NCF2, BRK1, SMYD1, PIK3R5, AFP, ATP2A2, RGS4

Low expression (641):
SMTN, PDE1C, PRSS45P, EPGN, LCN9, IZUMO1, IZUMO3, ADAMTS1, EMC9, OR6S1, HPSE2, PBX1, GPC4, STK32A, CAV1, ZNF496, TULP4, OR4C3, MALL, NR4A2, CRYBG3, RXRB, LRIG1, APOBEC3B, SH2D1B,
ANXA2, NFYC, TRPM3, TMEM225, CHST2, SPMIP9, CDK20, LRRC42, BCAN, QKI, SLC6A12, CD81, ZBTB14, KRT25, BTG1, PLXNC1, PHGDH, TXNIP, PLA2G12A, PELO, AMDHD2, KNL1, AMIGO2, TACR3, LAT,
DENND5A, TSHB, IQCF1, PELI2, LOC730159, NFIL3, SLC67A1, METTL22, CLVS2, YTHDF2, CTNNA3, GLUL, PBLD, RCBTB2, ODAD2, SEMA3B, LMO1, FLNA, GALNT1, RHOG, DIPK1C, STPG4, GJA1, IL17RB, NAT8,
HOPX, GFAP, ERMAP, SYTL3, CD74, IGF2, C1QL2, LILRB3, SCARB1, CEP70, CNPY1, PIGP, RPN2, TAS2R7, DYTN, SLC31A1, LGALS9B, RTEL1, VAV1, CBLIF, CEP120, DAAM2, IRF6, CDH2, SSPOP,
FTCD, LEFTY2, GKAP1, AQP4, CDS2, HEPACAM, CLDN10, SMOC1, SELENOP, NDUFAF2, STOM, EMG1, PCDHB1, IKZF1, ANKRD65, TAS2R42, TTC24, MEIOC, LRRC52, NUDT7, COL5A2, WNT16, SREBF1, GJC3, PLA2G1B,
WSCD1, ABCC6, HIGD1A, TGFB3, SCML4, JAM2, ATP11A, SLC5A3, ZBTB20, TMLHE, DGKA, NDRG1, GLTP, AMN, CYP7A1, SOX10, KRT40, S100A16, NR2E3, HLA-DQA1, DEGS2, MOB3A, MAGEB1, APOOL, PLCB3,
SEMA6D, WDR86, CLIC6, COPB2, PACS2, ZNF474, CNDP1, TBKBP1, SPARC, PAFAH1B3, GPR37, ARHGEF10, TPPP3, CALB2, CACHD1, PDK4, PLEKHG2, SON, A2M, IRF1, FAM76B, SEMA4G, MLANA, KIF5B, FGD5,
SLC6A9, RASSF2, PDE9A, VSX1, APPL2, CGNL1, CEP112, RC3H1, HHAT, FRMD4A, OR4M1, CA14, MGP, CD63, TRAF5, ICE2, AMPD3, MKI67, CNN3, SERPINH1, CARHSP1, GSDME, DPM3, C4orf51, PAPOLA,
SOCS6, NDUFV3, FGB, FGF20, GADD45G, CRY1, YDJC, GAL, GRIK1, CCDC137, OSBPL9, FBXL13, POFUT2, CATSPERG, ETS1, ING5, FNTA, TMEM63A, RET, DLX2, ANKRD1, CCDC6, AAAS, PEG10, EML6,
TCF7L2, TBC1D4, CFDP1, PTGDS, SYT10, B4GALT4, IDH2, OLFML1, HNF4A, CD5L, JARID2, NCOA4, ARRDC3, ENTREP1, VWA1, ECE2, ADAM30, CGRRF1, TXNRD2, RASGRP3, PLXDC1, OLIG1, AIF1L, COL9A1, ID1,
ZNF667, CORO1C, MBP, KCNJ13, C16orf96, ELL3, SHISAL1, KCNK13, SOX13, ZNF219, GATM, GFRA1, PLEKHG3, CHPT1, PTDSS2, GRB10, PDGFRB, OR1N2, UNC13D, LMO2, PLP1, NBR1, MPDU1, FASN, ALDH1A2,
ITSN1, BET1, ST8SIA4, SEMA5B, VTN, FGFR3, SRSF2, EBF3, MAGED2, RPS12, HMGCS2, PCSK6, PRPS1L1, TEX11, VEGFD, SPOCK2, SLCO3A1, REC8, EXOSC1, LVRN, PLEKHH1, ABAT, TSPAN2, MMP9, PARVG,
ALDOC, IGFBP3, SEMA6A, ACE, IVD, STAT3, COL6A6, SLC29A1, PEG3, SPAST, ERGIC1, ATF3, DYNLT5, ASTL, CFAP206, VIT, NID2, UBIAD1, SLC45A2, TMEM242, SLC6A19, MATN3, ACSM2A, CAPN13, CLEC12A,
RGS1, COL4A1, SLCO1B3, TAS2R1, MROH7, NCS1, GEN1, GNAT1, ATP5PF, NDUFS1, FRS3, YWHAQ, FGF21, NOC3L, VSTM4, ADCY8, MMP28, OAZ2, GSAP, KCNE4, TMEM236, SLC36A4, STARD5, MRPS22, RIOK1,
PDXK, PPP1R13B, CNOT6, ZNF263, ELAVL3, FBLN1, USPL1, RPL14, MAPK3, ATP1A2, LHX5, GMPS, P2RY14, ATP5F1A, CA2, SLC34A3, SLAIN2, SLC4A4, PAX7, CLK1, SPAG1, CFAP65, ENDOD1, CIDEA, HBEGF,
RFK, PRKAB1, EDEM1, MAG, ORMDL3, KCNK7, MTRFR, CALML5, CNTFR, TMUB1, COL9A3, BTBD16, IL21, OPTN, AK8, ATP2B3, LAMB2, PAX3, KLRB1, SLC7A5, GLRA2, MAP2K6, LMBR1L, DES, CUL7,
EIF2B4, PALLD, RAB3IL1, CISD2, ZP2, CLPTM1L, DNAJC24, HSPB8, MTRR, GFI1B, SCYL1, PGM3, PSAPL1, ABCG2, RYR3, PRSS37, SERPINA5, TBCD, TALDO1, TRHR, IL13RA1, STAB1, CDH4, DCN, HS6ST2,
SNX22, GDF2, DBI, ZKSCAN5, SLC18A1, NIPSNAP1, GET1, SLC9B1, DNER, CDH5, CLIC4, CD86, TEK, STEAP4, ASB6, MMP8, SIRT2, MAGEL2, SLC6A4, MOSPD1, LMAN2L, HTR2C, RSU1, XKR8, RCL1,
CHRM5, VAMP3, ZHX1, WSB1, LPAR1, TAS1R3, NUBPL, GHR, CENPF, BICC1, OS9, UNC119, MRPS28, PCGF1, SGCG, PLA2G7, C12orf71, HEATR5A, CRAT, CERS2, LAMP1, NELL1, PLCD4, GPR137, PNCK,
TRAP1, SRMS, FOXD4, CAPZA1, GALR1, GABARAP, RPL17, METTL21A, BLMH, MCM6, RASGRF1, ENTPD6, NKAIN4, TTYH2, NUCB1, CLDN1, SLC9A7, CD248, TRAPPC3L, RSAD2, FADS1, SLC25A11, MIMS1, FGFR1, RALGDS,
STK4, ATG7, BEST2, UBN2, SERINC5, ZNHIT6, NDUFAF8, DNASE1L3, NRSN2, VIM, ADRB2, SERPINB1, AGPAT3, SUV39H2, SLC2A5, CXCL10, SLC16A9, DCP1B, CCN2, TMEM221, ITGB1BP1, ZNF598, FRMD4B, ADH1C, TIMP3,
IGFBPL1, AK3, ZDHHC11, MKLN1, PDGFRA, EFS, CYTIP, ALKBH3, PRRC2C, NOP56, NPR1, ALDH2, CD99L2, P2RY6, GLO1, TMEM38B, CRYAB, FHL1, RORC, TMX1, ABHD14B, PLEKHF2, BCAS1, COL6A1, ZNRD2,
SIGLEC1, RNASET2, IPO13, SLC38A1, CCNK, CDH24, C19orf18, CLDN5, ARMH3, CMTM5, CALCR, CYSLTR1, NDRG2, USP53, DPYSL3, TUBB3, MAGED1, APP, ASPN, ITIH3, TRPC4AP, JUN, OSM, SLC22A6, RGS3,
EEIG1, FAM117A, CSRP1, BMP2K, NOTCH3, RAP1GAP, FBXO5, RCAN3, BEX3, CCDC78, ETV3, CCL19, SLC38A4, PHLDB2, CA9, ADAMTS5, PLCD1, NGFR, FGFR2, MICALL1, UNC80, BLOC1S4, PICALM, CLDND2, LGALS8,
PMP22, MOBP, ESYT1, IKBKB, DIP2A, XBP1, BGN, WDR27, MTSS2, MS4A3, ADAMTS2, SCG2, SEPHS1, DCAF11, PABPC4, TTLL6, CCP110, NECAB2, CD109, MUSTN1, ZC2HC1B, AP5B1, ISOC1, NTS, C19orf38,
VDAC3, EMP1, QDPR, EXO5, GRXCR2, CRELD1, SLC19A1, IGSF10, RADIL, DONSON, ANO6, CCT4, G3BP1, DDC, NRF1, HEATR5B
